Organism: Candida tropicalis MYA-3404
Source: Gene Ontology annotations
Aspect: biological process
Evidence codes: IEA electronic annotation

Genes annotated directly (2):
- MIH1 (putative tyrosine protein phosphatase): acts upstream of or within, IEA
- TEM1 (Ras family GTPase): acts upstream of or within, IEA

Further genes annotated to more specific terms (1):
CDC20

GO term: mitotic M phase
A cell cycle phase during which nuclear division occurs, and which is comprises the phases: prophase, metaphase, anaphase and telophase and occurs as part of a mitotic cell cycle.
Identifier: GO:0000087
Synonyms: M phase of mitotic cell cycle; M-phase of mitotic cell cycle
Parent terms: is a M phase; is a mitotic cell cycle phase
Child terms with annotated genes: mitotic metaphase (1); mitotic telophase (1)
